rhodopsin kinase activity
Xenopus tropicalis, Gene Ontology annotations

Catalysis of the reaction: ATP + rhodopsin = ADP + phosphorhodopsin.

Identifier: GO:0050254
Synonyms: rhodopsin kinase (phosphorylating) activity
Parent terms: is a G protein-coupled receptor kinase activity
Aspect: molecular function
Evidence codes: IBA biological aspect of ancestor; IEA electronic annotation

Genes annotated directly (2):
- grk1 (G protein-coupled receptor kinase 1): enables, IEA; IBA
- grk7 (G protein-coupled receptor kinase 7): enables, IEA; IBA
